inhibition of ovulation variant
Caenorhabditis elegans, WormBase phenotype annotations

Any variation that alters the control mechanisms that inhibit oocyte maturation and release of a mature oocyte into the spermatheca (for subsequent fertilization), compared to control.

Identifier: WBPhenotype:0000107
Parent terms: is a ovulation variant

Genes whose perturbation gives this phenotype (2):
- efn-2 (Ephrin RBD domain-containing protein): (RNAi) WBPaper00005670
- vab-1 (Ephrin receptor 1): (RNAi) WBPaper00005670
